Organism: Mus musculus
Source: Gene Ontology annotations
Aspect: biological process
Evidence codes: IBA biological aspect of ancestor; IDA direct assay; IEA electronic annotation; IGI genetic interaction; IMP mutant phenotype; ISO sequence orthology; ISS sequence or structural similarity

Genes annotated directly (24):
- Ackr3 (atypical chemokine receptor 3): involved in, IEA; ISO
- Arrb2 (arrestin, beta 2): involved in, IEA; ISO
- Ccl11 (C-C motif chemokine ligand 11): involved in, IBA; IEA
- Ccl2 (C-C motif chemokine ligand 2): acts upstream of or within, ISO | involved in, IBA; ISO; IEA
- Ccl24 (C-C motif chemokine ligand 24): involved in, IBA; IEA; ISO
- Ccl26 (C-C motif chemokine ligand 26): involved in, IBA; ISO
- Ccl5 (C-C motif chemokine ligand 5): acts upstream of or within, ISO | involved in, ISS; IBA; IEA; ISO
- Ccr2 (C-C motif chemokine receptor 2): acts upstream of or within, ISO | involved in, ISS; ISO; IEA
- Ccr3 (C-C motif chemokine receptor 3): acts upstream of or within, ISO | involved in, IEA; ISO
- Cx3cl1 (C-X3-C motif chemokine ligand 1): involved in, IBA; ISO; IEA
- Cxcl10 (C-X-C motif chemokine ligand 10): involved in, IBA; IEA; ISO
- Cxcl12 (C-X-C motif chemokine ligand 12): involved in, IBA; ISO
- Cxcl13 (C-X-C motif chemokine ligand 13): involved in, IDA PMID:15972452
- Cxcl17 (C-X-C motif chemokine ligand 17): involved in, ISS; IEA; ISO; ISO (part of macrophage chemotaxis; occurs in macrophage; occurs in lung; occurs in respiratory system mucosa) PMID:25411203
- Cxcl5 (C-X-C motif chemokine ligand 5): involved in, IDA PMID:20643340
- Foxc1 (forkhead box C1): involved in, IMP PMID:18187037
- Gnai1 (G protein subunit alpha i1): involved in, IEA; ISO
- Gpr25 (G protein-coupled receptor 25): involved in, ISS; IEA; ISO
- Gpr35 (G protein-coupled receptor 35): involved in, IEA; ISO; ISO (part of macrophage chemotaxis; occurs in macrophage; occurs in lung; occurs in respiratory system mucosa) PMID:25411203
- Gpr75 (G protein-coupled receptor 75): involved in, IDA PMID:17001303
- Mas1 (MAS1 proto-oncogene, G protein-coupled receptor): involved in, ISS; ISO
- Muc19 (mucin 19): acts upstream of or within, IMP PMID:37475871
- Ptk2b (PTK2 protein tyrosine kinase 2 beta): involved in, IMP PMID:12960403
- Tff2 (trefoil factor 2 (spasmolytic protein 1)): acts upstream of or within, IGI with Cxcl12 PMID:19064997 | involved in, IBA

Genes annotated directly: involved in, IBA (16):
- Ccl1 (C-C motif chemokine ligand 1)
- Ccl12 (C-C motif chemokine ligand 12)
- Ccl19 (C-C motif chemokine ligand 19)
- Ccl21a (C-C motif chemokine ligand 21 (serine))
- Ccl21b (C-C motif chemokine ligand 21B (leucine))
- Ccl21c
- Ccl22 (C-C motif chemokine ligand 22)
- Ccl25 (C-C motif chemokine ligand 25)
- Ccl3 (C-C motif chemokine ligand 3)
- Ccl4 (C-C motif chemokine ligand 4)
- Ccl6 (C-C motif chemokine ligand 6)
- Ccl7 (C-C motif chemokine ligand 7)
- Ccl8 (C-C motif chemokine ligand 8)
- Ccl9 (C-C motif chemokine ligand 9)
- Cxcl9 (C-X-C motif chemokine ligand 9)
- Xcl1 (chemokine (C motif) ligand 1)

Genes annotated directly: involved in, IEA (28):
Ackr1 Ackr2 Ackr4 Ccr10 Ccr4 Ccr5 Ccr6 Ccr8 Ccr9 Ccrl2 Cxcr1 Cxcr2 Cxcr3 Cxcr5 Cxcr6 Mrgpra2a Mrgpra3 Mrgpra4 Mrgpra5 Mrgpra8 Mrgpra9 Mrgprb3 Mrgprb4 Mrgprb5 Mrgprb8
Mrgprx1 Mrgprx2 Xcr1

Genes annotated directly: involved in, ISO (5):
- Ccr1 (C-C motif chemokine receptor 1)
- Ccr1l1 (C-C motif chemokine receptor 1 like 1)
- Cx3cr1 (C-X3-C motif chemokine receptor 1)
- Mrgprb1 (MAS-related GPR, member B1)
- Mrgprb2 (MAS-related GPR, member B2)

Further genes annotated to more specific terms (17):
- Sh2b3 (SH2B adaptor protein 3)
- Mpl (Mpl proto-oncogene, thrombopoietin receptor)
- Entrep1 (endosomal transmembrane epsin interactor 1)
- Rbm15 (RNA binding motif protein 15)
- Cib1 (calcium and integrin binding 1)
- Cxcr4 (C-X-C motif chemokine receptor 4)
- Oxsr1 (oxidative-stress responsive 1)
- Wnk1 (WNK lysine deficient protein kinase 1)
- Jak2 (Janus kinase 2)
- Ccr7 (C-C motif chemokine receptor 7)
- Lyn (Lyn proto-oncogene, Src family tyrosine kinase)
- Itch (itchy, E3 ubiquitin protein ligase)
- Stat5a (signal transducer and activator of transcription 5A)
- Trem2 (triggering receptor expressed on myeloid cells 2)
- Wbp1l (WW domain binding protein 1 like)
- Stk39 (serine/threonine kinase 39)
- Thpo (thrombopoietin)

GO term: chemokine-mediated signaling pathway
The series of molecular signals initiated by a chemokine binding to its receptor on the surface of a target cell, and ending with the regulation of a downstream cellular process, e.g. transcription.
Identifier: GO:0070098
Synonyms: chemokine-mediated signalling pathway
Parent terms: is a G protein-coupled receptor signaling pathway; is a cytokine-mediated signaling pathway; part of cellular response to chemokine
Child terms with annotated genes: chemokine (C-C motif) ligand 5 signaling pathway (1); chemokine (C-C motif) ligand 19 signaling pathway (2); chemokine (C-C motif) ligand 21 signaling pathway (5); C-C chemokine receptor CCR7 signaling pathway (4); chemokine (C-X-C motif) ligand 12 signaling pathway (8); chemokine (C-C motif) ligand 2 signaling pathway (1); C-X-C chemokine receptor CXCR4 signaling pathway (7); thrombopoietin-mediated signaling pathway (7)
